# fluvoxamine

Organism: Homo sapiens
Source: DrugCentral

Targets (5):
- SIGMAR1 (sigma receptor chaperone 1): pKi 7.44; membrane receptor
- SLC6A2 (solute carrier family 6 member 2): pKi 5.951; transporter
- CYP1A2 (cytochrome P450 family 1 subfamily A member 2): pKi 5.07; enzyme
- SLC6A4 (solute carrier family 6 member 4): inhibitor; mechanism of action; pKi 8.51; transporter
- SLC6A3 (solute carrier family 6 member 3): pKi 8.84; transporter
